Organism: Schizosaccharomyces pombe
Source: PomBase single-locus phenotype annotations

Genes whose perturbation gives this phenotype (1):
- mts4 (proteasome regulatory particle base subunit RPN1): mts4delta (deletion, microscopy) PMID:9822592

Further genes annotated to more specific terms (74):
bgs1, utp10, cwf10, etd1, rib1, res1, mcm2, ssr2, cdc13, cdc45, dna2, cdc22, mug135, sap49, cnd2, ntr2, rrn5, myo2, cdc20, rpn11, rpb3, pdb1, sgd1, cdc23, sbg1,
sid2, spf30, rrp40, tfg1, rrp46, cut3, peg1, cdc7, rng2, cdc11, mra1, cwf26, nan1, cut8, alp6, cut14, tel2, spp2, rpn6, sof1, pcn1, dbp8, plo1, cut7, dbp2,
rad15, gtb1, cdc14, mrd1, rtr1, pol1, rng3, cdc12, psm1, mob1, prp28, nuf2, cdc6, dea2, rpb10, kms2, tfb1, tsr1, byr4, prp11, spg1, gle1, cdc2, adk1

Phenotype: inviable after spore germination, without cell division, elongated cell
A phenotype in which a spore germinates to produce an inviable cell that does not divide and is elongated.
Identifier: FYPO:0004603
Synonyms: inviable following spore germination, without cell division, elongated cell; inviable germinated spore, without cell division, elongated cell; lethal after spore germination, without cell division, elongated cell
Parent terms: is a inviable elongated vegetative cell; is a inviable after spore germination, without cell division
Child terms with annotated genes: inviable after spore germination, without cell division, cell cycle arrest, elongated cell (5); inviable after spore germination, without cell division, with elongated germ tube (68); inviable after spore germination, without cell division, elongated multinucleate cell (6); inviable after spore germination, without cell division, elongated cell with abnormal nuclear morphology (1)
